Organism: Homo sapiens
Source: Enrichr library Virus-Host PPI P-HIPSTer 2020
Set type: human proteins that interact, or are predicted to interact, with a virus or viral protein
Resource: http://phipster.org/

Genes (12):
- APP (amyloid beta precursor protein)
- ARHGEF4 (Rho guanine nucleotide exchange factor 4)
- BAG3 (BAG cochaperone 3)
- CTNNB1 (catenin beta 1)
- EP300 (EP300 lysine acetyltransferase)
- GRB2 (growth factor receptor bound protein 2)
- HSPA5 (heat shock protein family A (Hsp70) member 5)
- LILRB1 (leukocyte immunoglobulin like receptor B1)
- NPM1 (nucleophosmin 1)
- SRC (SRC proto-oncogene, non-receptor tyrosine kinase)
- STAT1 (signal transducer and activator of transcription 1)
- STAT3 (signal transducer and activator of transcription 3)

Gene set: New Jersey polyomavirus-2013 VP1 (gene: VP1)
